# PMC9974101-jci-133-164486-s082.xlsx-IC down-Unnamed 7

Organism: Homo sapiens
Source: Enrichr library Rummagene signatures
Set type: gene sets mined from supplementary tables of open-access papers
Resource: https://rummagene.com/

Labelled down (43):
- APOE (apolipoprotein E)
- AVPR1A (arginine vasopressin receptor 1A)
- CASR (calcium sensing receptor)
- COL6A2 (collagen type VI alpha 2 chain)
- CXCL12 (C-X-C motif chemokine ligand 12)
- CYS1 (cystin 1)
- DEFB1 (defensin beta 1)
- DST (dystonin)
- DUSP9 (dual specificity phosphatase 9)
- EGF (epidermal growth factor)
- EGR1 (early growth response 1)
- ERBB4 (erb-b2 receptor tyrosine kinase 4)
- FABP3 (fatty acid binding protein 3)
- FGF9 (fibroblast growth factor 9)
- FGFR3 (fibroblast growth factor receptor 3)
- FOS (Fos proto-oncogene, AP-1 transcription factor subunit)
- FXYD2 (FXYD domain containing ion transport regulator 2)
- GPC3 (glypican 3)
- GPX3 (glutathione peroxidase 3)
- IGFBP3 (insulin like growth factor binding protein 3)
- KCNJ6 (potassium inwardly rectifying channel subfamily J member 6)
- KCNMA1 (potassium calcium-activated channel subfamily M alpha 1)
- KNG1 (kininogen 1)
- LPL (lipoprotein lipase)
- MT1X (metallothionein 1X)
- MT2A (metallothionein 2A)
- NCALD (neurocalcin delta)
- NDRG1 (N-myc downstream regulated 1)
- NEFL (neurofilament light chain)
- NTRK2 (neurotrophic receptor tyrosine kinase 2)
- NUDT16 (nudix hydrolase 16)
- PDGFA (platelet derived growth factor subunit A)
- PLAU (plasminogen activator, urokinase)
- PLXNA2 (plexin A2)
- PTGER3 (prostaglandin E receptor 3)
- RRAGD (Ras related GTP binding D)
- SFRP1 (secreted frizzled related protein 1)
- SLC22A2 (solute carrier family 22 member 2)
- SLC8A1 (solute carrier family 8 member A1)
- SLIT2 (slit guidance ligand 2)
- SOX4 (SRY-box transcription factor 4)
- SPP1 (secreted phosphoprotein 1)
- TUBB2B (tubulin beta 2B class IIb)

Study: PMC9974101
